Set: FAS Mediated Apoptosis in Systemic Scleroderma
Species: Homo sapiens
Database: Enrichr library Elsevier Pathway Collection
Set type: genes taking part in a curated pathway
Resource: http://www.transgene.ru/disease-pathways/

Genes (16):
FAS FASLG RIPK1 CXCL8 MAP2K7 IFNG BCL2 CASP2 TNF BAX IL1B CYCS CASP3 MAP3K5 IL4 DAXX
